response to lead ion
Homo sapiens, miEAA, miRPathDB GO Biological process mature

microRNAs (7):
hsa-miR-9-5p, hsa-miR-143-3p, hsa-miR-29c-3p, hsa-miR-29b-3p, hsa-miR-199a-5p, hsa-miR-29a-3p, hsa-miR-101-3p
